riboflavin biosynthetic process
Xenopus laevis, Gene Ontology annotations

The chemical reactions and pathways resulting in the formation of riboflavin (vitamin B2), the precursor for the coenzymes flavin mononucleotide (FMN) and flavin adenine dinucleotide (FAD).

Identifier: GO:0009231
Synonyms: riboflavin anabolism; riboflavin biosynthesis; riboflavin formation; riboflavin synthesis; vitamin B2 biosynthesis; vitamin B2 biosynthetic process
Parent terms: is a riboflavin metabolic process; is a water-soluble vitamin biosynthetic process; is a flavin-containing compound biosynthetic process
Aspect: biological process
Evidence codes: IEA electronic annotation

Genes annotated directly (2):
- rfk.S (riboflavin kinase S homeolog): acts upstream of or within, IEA
- rfk.L (riboflavin kinase L homeolog): acts upstream of or within, IEA
